triglyceride-rich lipoprotein particle remodeling
Bos taurus, Gene Ontology annotations

The acquisition, loss or modification of a protein or lipid within a triglyceride-rich lipoprotein particle, including the hydrolysis of triglyceride by lipoprotein lipase, with the subsequent loss of free fatty acid, and the transfer of cholesterol esters to a triglyceride-rich lipoprotein particle by cholesteryl ester transfer protein (CETP), with the simultaneous transfer of triglyceride from a triglyceride-rich lipoprotein particle.

Identifier: GO:0034370
Synonyms: triacylglycerol-rich lipoprotein particle remodeling; triacylglycerol-rich lipoprotein particle remodelling; triglyceride-rich lipoprotein particle remodelling
Parent terms: is a plasma lipoprotein particle remodeling
Child terms with annotated genes: chylomicron remodeling (3); very-low-density lipoprotein particle remodeling (5)
Aspect: biological process
Evidence codes: IEA electronic annotation

Genes annotated directly (1):
- APOA2 (apolipoprotein A2): involved in, IEA

Further genes annotated to more specific terms (5):
- APOA4 (apolipoprotein A4)
- APOE (apolipoprotein E)
- APOH (apolipoprotein H)
- LIPC (lipase C, hepatic type)
- LPL (lipoprotein lipase)
